Term: olfactory epithelium
Species: Homo sapiens
Database: TISSUES (Jensen lab), knowledge channel; confidence from 1 to 5
Description: Pseudostratified epithelium lining the olfactory region of the nasal cavity, and containing the receptors for the sense of smell.
Identifier: BTO:0000108
Parent terms: is a nasal mucosa
Aspect: BrendaTissueOBO

Genes annotated directly: confidence 4, UniProtKB-RC (5):
SCNN1A DNAH9 SCNN1D BPIFB1 DNAH11
